microRNA set: protein kinase activity (GO:0004672) (part 2 of 2)
Species: Homo sapiens
Database: miEAA, GO Annotations indirect mature

microRNAs, continued:
hsa-miR-200b-3p, hsa-miR-6780b-3p, hsa-miR-93-3p, hsa-miR-1226-3p, hsa-miR-3622a-3p, hsa-miR-6502-5p, hsa-miR-6077, hsa-miR-6771-3p, hsa-miR-548a-3p, hsa-miR-331-5p, hsa-miR-4531, hsa-miR-300, hsa-miR-5571-3p, hsa-miR-4654, hsa-miR-487b-3p, hsa-miR-137-3p, hsa-miR-4708-3p, hsa-miR-519d-3p, hsa-miR-18a-3p, hsa-miR-4685-5p, hsa-miR-214-5p, hsa-miR-500a-3p, hsa-miR-6818-5p, hsa-miR-371b-3p, hsa-miR-1277-5p,
hsa-miR-6881-3p, hsa-miR-1179, hsa-miR-650, hsa-miR-6836-5p, hsa-miR-548ag, hsa-miR-625-5p, hsa-miR-6874-3p, hsa-miR-615-3p, hsa-miR-3150a-3p, hsa-miR-222-3p, hsa-miR-146b-5p, hsa-miR-4524a-3p, hsa-miR-26b-3p, hsa-miR-125b-2-3p, hsa-miR-7151-3p, hsa-miR-1237-3p, hsa-miR-3142, hsa-miR-8083, hsa-miR-548aj-3p, hsa-let-7i-5p, hsa-miR-6837-3p, hsa-miR-1324, hsa-miR-181c-5p, hsa-miR-5685, hsa-miR-605-3p,
hsa-miR-6894-3p, hsa-miR-4517, hsa-miR-142-3p, hsa-miR-4719, hsa-miR-133b, hsa-miR-892c-3p, hsa-miR-518a-3p, hsa-miR-3689b-3p, hsa-miR-3662, hsa-miR-362-3p, hsa-miR-216b-5p, hsa-miR-4725-3p, hsa-miR-6807-5p, hsa-miR-7158-5p, hsa-miR-548o-3p, hsa-miR-2682-3p, hsa-miR-455-3p, hsa-miR-4756-3p, hsa-miR-6750-5p, hsa-miR-8052, hsa-miR-6754-5p, hsa-miR-584-3p, hsa-miR-1297, hsa-miR-2113, hsa-miR-7162-3p,
hsa-miR-409-3p, hsa-miR-9-5p, hsa-miR-374a-3p, hsa-let-7d-5p, hsa-miR-181c-3p, hsa-miR-6728-5p, hsa-miR-92a-2-5p, hsa-miR-4478, hsa-miR-19b-3p, hsa-miR-339-5p, hsa-miR-7157-5p, hsa-miR-3942-3p, hsa-miR-376a-3p, hsa-miR-4657, hsa-miR-1207-5p, hsa-miR-4690-3p, hsa-miR-8064, hsa-miR-1255a, hsa-miR-6853-5p, hsa-miR-6835-3p, hsa-miR-1911-5p, hsa-miR-6787-3p, hsa-miR-548at-5p, hsa-miR-6756-5p, hsa-miR-6750-3p,
hsa-miR-6746-5p, hsa-miR-301a-3p, hsa-miR-4753-3p, hsa-miR-192-5p, hsa-miR-487a-3p, hsa-miR-6866-3p, hsa-miR-125a-5p, hsa-miR-6851-5p, hsa-miR-6793-3p, hsa-miR-6729-5p, hsa-miR-511-3p, hsa-miR-4714-5p, hsa-miR-4762-5p, hsa-miR-513b-3p, hsa-miR-6868-3p, hsa-miR-556-5p, hsa-miR-99a-5p, hsa-miR-646, hsa-miR-4705, hsa-miR-143-3p, hsa-miR-329-3p, hsa-miR-6809-3p, hsa-miR-1908-5p, hsa-miR-766-3p, hsa-miR-1301-5p,
hsa-miR-520f-3p, hsa-miR-211-5p, hsa-miR-23b-5p, hsa-miR-627-3p, hsa-miR-6891-3p, hsa-miR-4796-3p, hsa-miR-384, hsa-miR-4425, hsa-miR-302f, hsa-miR-376a-5p, hsa-miR-4534, hsa-miR-33b-3p, hsa-miR-18a-5p, hsa-miR-4420, hsa-miR-1244, hsa-miR-135a-3p, hsa-miR-491-5p, hsa-miR-1273h-5p, hsa-miR-3157-5p, hsa-miR-6756-3p, hsa-miR-510-3p, hsa-miR-301b-5p, hsa-miR-8079, hsa-miR-6780b-5p, hsa-miR-503-5p,
hsa-miR-7110-3p, hsa-miR-3934-3p, hsa-miR-6715b-3p, hsa-miR-4490, hsa-miR-3619-5p, hsa-miR-593-3p, hsa-miR-4766-5p, hsa-miR-4742-5p, hsa-miR-154-3p, hsa-miR-3184-3p, hsa-miR-320c, hsa-miR-5582-5p, hsa-miR-939-3p, hsa-miR-532-3p, hsa-miR-548w, hsa-miR-4797-3p, hsa-miR-141-3p, hsa-miR-556-3p, hsa-miR-6852-5p, hsa-miR-3925-3p, hsa-miR-520g-3p, hsa-miR-4468, hsa-miR-769-3p, hsa-miR-346, hsa-miR-6875-3p,
hsa-miR-3122, hsa-miR-599, hsa-miR-6785-5p, hsa-miR-5188, hsa-miR-4668-5p, hsa-miR-606, hsa-miR-125a-3p, hsa-miR-6715b-5p, hsa-miR-602, hsa-miR-6829-5p, hsa-miR-3689e, hsa-miR-8085, hsa-miR-6769b-5p, hsa-miR-1270, hsa-miR-4739, hsa-miR-4434, hsa-miR-3145-3p, hsa-miR-4454, hsa-miR-296-5p, hsa-miR-431-5p, hsa-miR-20a-5p, hsa-miR-3692-5p, hsa-miR-934, hsa-miR-7844-5p, hsa-miR-129-1-3p,
hsa-miR-5787, hsa-miR-4762-3p, hsa-miR-891a-3p, hsa-miR-885-3p, hsa-miR-5587-5p, hsa-miR-3147, hsa-miR-5191, hsa-miR-6729-3p, hsa-miR-582-3p, hsa-miR-570-5p, hsa-miR-518f-3p, hsa-miR-6501-5p, hsa-miR-29b-2-5p, hsa-miR-1193, hsa-miR-612, hsa-miR-4760-5p, hsa-miR-10a-3p, hsa-miR-4804-3p, hsa-miR-122b-5p, hsa-miR-6717-5p, hsa-miR-4747-5p, hsa-miR-922, hsa-miR-6836-3p, hsa-miR-23b-3p, hsa-miR-302c-3p,
hsa-miR-6864-3p, hsa-miR-451b, hsa-miR-30c-1-3p, hsa-miR-5582-3p, hsa-miR-4751, hsa-miR-6794-5p, hsa-miR-139-3p, hsa-miR-5088-5p, hsa-miR-548d-5p, hsa-miR-8067, hsa-miR-450b-3p, hsa-miR-489-3p, hsa-miR-548i, hsa-miR-1236-3p, hsa-miR-6887-3p, hsa-miR-5088-3p, hsa-miR-548ah-5p, hsa-miR-3940-3p, hsa-miR-545-5p, hsa-miR-4506, hsa-miR-770-5p, hsa-miR-548aq-5p, hsa-miR-4701-5p, hsa-miR-3689b-5p, hsa-miR-548d-3p,
hsa-miR-539-5p, hsa-miR-1306-5p, hsa-miR-154-5p, hsa-miR-216a-3p, hsa-miR-520b-3p, hsa-miR-1233-5p, hsa-miR-29b-3p, hsa-miR-617, hsa-miR-4499, hsa-miR-340-5p, hsa-miR-6731-5p, hsa-miR-4311, hsa-miR-4706, hsa-miR-6741-3p, hsa-miR-616-5p, hsa-miR-4530, hsa-miR-6090, hsa-miR-7107-3p, hsa-miR-30d-3p, hsa-miR-367-3p, hsa-miR-6765-3p, hsa-miR-23c, hsa-miR-519b-3p, hsa-miR-106a-5p, hsa-miR-3163,
hsa-miR-548az-3p, hsa-miR-3921, hsa-miR-5007-3p, hsa-miR-3132, hsa-miR-3178, hsa-miR-4481, hsa-miR-3612, hsa-miR-4646-5p, hsa-miR-6776-5p, hsa-miR-4780, hsa-miR-6733-5p, hsa-miR-1343-3p, hsa-miR-579-3p, hsa-miR-3913-5p, hsa-miR-5591-5p, hsa-miR-548az-5p, hsa-miR-548f-3p, hsa-miR-6728-3p, hsa-miR-5704, hsa-miR-548t-5p, hsa-miR-181b-3p, hsa-miR-3922-5p, hsa-miR-590-3p, hsa-miR-4695-3p, hsa-miR-5588-5p,
hsa-miR-6516-3p, hsa-miR-1283, hsa-miR-500a-5p, hsa-miR-6861-3p, hsa-miR-765, hsa-miR-211-3p, hsa-miR-548ar-3p, hsa-miR-6808-5p, hsa-miR-4451, hsa-miR-6840-3p, hsa-miR-548x-5p, hsa-miR-3646, hsa-miR-4652-3p, hsa-miR-4723-5p, hsa-miR-550a-5p, hsa-miR-3622b-5p, hsa-miR-503-3p, hsa-miR-1255b-5p, hsa-miR-668-3p, hsa-miR-124-3p, hsa-miR-4758-3p, hsa-miR-19b-1-5p, hsa-let-7f-1-3p, hsa-miR-1909-3p, hsa-miR-519e-3p,
hsa-miR-3150b-3p, hsa-miR-4688, hsa-miR-6509-3p, hsa-miR-2114-3p, hsa-miR-1296-3p, hsa-miR-548l, hsa-miR-4539, hsa-let-7f-2-3p, hsa-miR-6504-3p, hsa-miR-16-5p, hsa-miR-6079, hsa-miR-2861, hsa-miR-523-5p, hsa-miR-4700-3p, hsa-miR-196b-5p, hsa-miR-4498, hsa-miR-4632-5p, hsa-miR-4529-5p, hsa-miR-1910-5p, hsa-miR-204-3p, hsa-miR-513b-5p, hsa-let-7a-2-3p, hsa-miR-6872-3p, hsa-miR-25-3p, hsa-miR-5010-5p,
hsa-miR-4257, hsa-miR-31-5p, hsa-miR-6074, hsa-miR-3180, hsa-miR-6730-5p, hsa-miR-3680-5p, hsa-miR-4290, hsa-miR-4477a, hsa-miR-6769a-5p, hsa-miR-548aa, hsa-miR-4691-5p, hsa-miR-6886-3p, hsa-miR-199a-5p, hsa-miR-4280, hsa-miR-452-3p, hsa-miR-3129-5p, hsa-miR-549a-3p, hsa-miR-6870-5p, hsa-let-7c-5p, hsa-miR-4689, hsa-miR-340-3p, hsa-miR-3616-3p, hsa-miR-381-3p, hsa-miR-744-5p, hsa-miR-3173-3p,
hsa-miR-3160-3p, hsa-miR-4716-5p, hsa-miR-4735-5p, hsa-miR-581, hsa-miR-378i, hsa-miR-4732-3p, hsa-miR-379-5p, hsa-miR-4457, hsa-miR-302b-5p, hsa-miR-548ao-5p, hsa-miR-4650-5p, hsa-miR-485-3p, hsa-miR-8055, hsa-miR-660-3p, hsa-miR-4639-3p, hsa-miR-6853-3p, hsa-miR-561-3p, hsa-miR-4649-3p, hsa-miR-200c-3p, hsa-miR-3658, hsa-miR-197-3p, hsa-miR-5586-5p, hsa-miR-3162-5p, hsa-miR-4727-5p, hsa-miR-199b-5p,
hsa-miR-8084, hsa-miR-9500, hsa-miR-548an, hsa-miR-146b-3p, hsa-miR-6755-3p, hsa-miR-15b-3p, hsa-miR-6865-5p, hsa-miR-30b-3p, hsa-miR-3675-5p, hsa-miR-2467-5p, hsa-miR-520d-5p, hsa-miR-378c, hsa-miR-1296-5p, hsa-miR-195-5p, hsa-miR-589-3p, hsa-miR-5047, hsa-miR-5703, hsa-miR-4724-3p, hsa-miR-3165, hsa-miR-6885-3p, hsa-miR-597-5p, hsa-miR-3191-5p, hsa-miR-8086, hsa-miR-1252-5p, hsa-miR-4717-3p,
hsa-miR-3153, hsa-miR-4460, hsa-miR-455-5p, hsa-miR-518d-5p, hsa-miR-7154-3p, hsa-miR-6742-3p, hsa-miR-376c-3p, hsa-miR-628-5p, hsa-miR-501-5p, hsa-miR-518e-5p, hsa-miR-4726-5p, hsa-miR-450a-2-3p, hsa-miR-1262, hsa-miR-892c-5p, hsa-miR-6823-3p, hsa-miR-1295b-3p, hsa-miR-361-5p, hsa-miR-5589-3p, hsa-miR-518f-5p, hsa-miR-1281, hsa-miR-218-5p, hsa-miR-199b-3p, hsa-miR-338-5p, hsa-miR-34c-5p, hsa-miR-4435,
hsa-miR-1292-3p, hsa-miR-5692a, hsa-miR-7-2-3p, hsa-miR-4482-5p, hsa-miR-6513-3p, hsa-miR-1229-3p, hsa-miR-6798-5p, hsa-miR-508-5p, hsa-miR-887-5p, hsa-miR-10b-5p, hsa-miR-551a, hsa-miR-148a-5p, hsa-miR-518a-5p, hsa-miR-4646-3p, hsa-miR-105-5p, hsa-miR-2355-5p, hsa-miR-3929, hsa-miR-4712-5p, hsa-miR-921, hsa-miR-510-5p, hsa-miR-5007-5p, hsa-miR-6132, hsa-miR-4755-5p, hsa-miR-6753-3p, hsa-miR-6804-5p,
hsa-miR-515-5p, hsa-miR-449c-3p, hsa-miR-5697, hsa-miR-92a-1-5p, hsa-miR-4487, hsa-miR-2276-5p, hsa-miR-181a-5p, hsa-miR-655-5p, hsa-miR-1291, hsa-miR-8078, hsa-miR-3192-5p, hsa-miR-4727-3p, hsa-miR-519d-5p, hsa-miR-19a-5p, hsa-miR-574-3p, hsa-miR-187-3p, hsa-miR-6826-3p, hsa-miR-330-3p, hsa-miR-152-3p, hsa-miR-4769-5p, hsa-miR-4776-3p, hsa-miR-4671-3p, hsa-miR-548am-5p, hsa-miR-22-3p, hsa-miR-8054,
hsa-miR-337-3p, hsa-miR-5683, hsa-miR-935, hsa-miR-29a-5p, hsa-miR-1321, hsa-miR-4722-3p, hsa-miR-495-3p, hsa-miR-4502, hsa-miR-4275, hsa-miR-382-3p, hsa-miR-6790-3p, hsa-miR-5589-5p, hsa-miR-4773, hsa-miR-182-5p, hsa-miR-186-3p, hsa-miR-3170, hsa-miR-5584-5p, hsa-miR-4426, hsa-miR-4778-5p, hsa-miR-135a-5p, hsa-miR-6797-5p, hsa-miR-675-3p, hsa-miR-4731-5p, hsa-miR-624-3p, hsa-miR-6861-5p,
hsa-miR-520c-3p, hsa-miR-3182, hsa-miR-6513-5p, hsa-miR-6845-5p, hsa-miR-4758-5p, hsa-miR-92b-3p, hsa-miR-3156-5p, hsa-miR-548a-5p, hsa-miR-16-1-3p, hsa-miR-4309, hsa-miR-744-3p, hsa-miR-6819-3p, hsa-miR-2276-3p, hsa-miR-664a-5p, hsa-miR-4763-5p, hsa-miR-7106-5p, hsa-miR-6800-3p, hsa-miR-6726-5p, hsa-miR-5193, hsa-miR-7114-3p, hsa-miR-3934-5p, hsa-miR-5681a, hsa-miR-4694-3p, hsa-miR-4731-3p, hsa-miR-6764-3p,
hsa-miR-140-5p, hsa-miR-505-3p, hsa-miR-4761-5p, hsa-miR-4524b-3p, hsa-miR-410-3p, hsa-miR-1256, hsa-miR-6824-3p, hsa-miR-130b-3p, hsa-miR-6770-5p, hsa-miR-4777-5p, hsa-miR-4782-5p, hsa-miR-4477b, hsa-miR-638, hsa-miR-212-5p, hsa-miR-3664-3p, hsa-miR-4302, hsa-miR-500b-3p, hsa-miR-374c-5p, hsa-miR-6781-5p, hsa-miR-1271-3p, hsa-miR-363-5p, hsa-miR-6780a-5p, hsa-miR-3133, hsa-miR-1224-3p, hsa-miR-6759-3p,
hsa-miR-429, hsa-miR-6739-5p, hsa-miR-4684-5p, hsa-miR-4633-3p, hsa-miR-25-5p, hsa-miR-6822-5p, hsa-miR-8061, hsa-miR-522-3p, hsa-miR-4659b-3p, hsa-miR-206, hsa-miR-3671, hsa-miR-548h-3p, hsa-miR-9-3p, hsa-miR-6129, hsa-miR-342-3p, hsa-miR-139-5p, hsa-miR-4423-3p, hsa-miR-376a-2-5p, hsa-miR-6744-3p, hsa-miR-5688, hsa-miR-676-5p, hsa-miR-7154-5p, hsa-miR-1185-2-3p, hsa-miR-4288, hsa-miR-5010-3p,
hsa-miR-548b-5p, hsa-miR-6833-3p, hsa-miR-27a-5p, hsa-miR-19a-3p, hsa-miR-135b-5p, hsa-miR-4267, hsa-miR-875-5p, hsa-miR-3137, hsa-miR-6821-3p, hsa-miR-497-3p, hsa-miR-4318, hsa-miR-373-3p, hsa-miR-191-5p, hsa-miR-514a-5p, hsa-miR-144-3p, hsa-miR-1245a, hsa-miR-29b-1-5p, hsa-miR-543, hsa-miR-885-5p, hsa-miR-649, hsa-miR-3916, hsa-miR-196a-5p, hsa-miR-6134, hsa-miR-187-5p, hsa-miR-2054,
hsa-miR-151a-3p, hsa-miR-527, hsa-miR-6787-5p, hsa-miR-4635, hsa-miR-4662b, hsa-miR-302a-5p, hsa-miR-636, hsa-miR-6860, hsa-miR-5000-5p, hsa-let-7a-3p, hsa-miR-6884-5p, hsa-miR-4743-3p, hsa-miR-550b-2-5p, hsa-miR-190a-3p, hsa-miR-4653-5p, hsa-miR-5585-5p, hsa-miR-6745, hsa-miR-6741-5p, hsa-miR-6089, hsa-miR-548ac, hsa-miR-142-5p, hsa-miR-6827-3p, hsa-miR-95-5p, hsa-miR-8071, hsa-let-7b-5p,
hsa-miR-6856-3p, hsa-miR-4279, hsa-miR-32-5p, hsa-miR-3152-5p, hsa-miR-5001-5p, hsa-miR-4703-3p, hsa-miR-548av-5p, hsa-miR-1206, hsa-miR-223-5p, hsa-miR-5003-3p, hsa-miR-4423-5p, hsa-miR-6888-5p, hsa-miR-4999-3p, hsa-miR-1183, hsa-miR-202-5p, hsa-miR-548au-5p, hsa-miR-92a-3p, hsa-miR-3689f, hsa-miR-34a-5p, hsa-miR-4802-5p, hsa-miR-942-3p, hsa-miR-552-5p, hsa-miR-6882-3p, hsa-miR-4768-3p, hsa-miR-877-3p,
hsa-miR-33a-5p, hsa-miR-5009-3p, hsa-miR-6791-3p, hsa-miR-4659a-3p, hsa-miR-138-1-3p, hsa-miR-372-5p, hsa-miR-4301, hsa-miR-1468-3p, hsa-miR-548bb-3p, hsa-miR-5590-3p, hsa-miR-6859-5p, hsa-miR-16-2-3p, hsa-miR-483-5p, hsa-miR-5008-5p, hsa-miR-542-3p, hsa-miR-494-3p, hsa-miR-490-5p, hsa-miR-6832-3p, hsa-miR-761, hsa-miR-4251, hsa-miR-3529-5p, hsa-miR-3714, hsa-miR-6760-5p, hsa-miR-130a-3p, hsa-miR-3910,
hsa-miR-3149, hsa-miR-4754, hsa-miR-3189-3p, hsa-miR-3680-3p, hsa-miR-324-3p, hsa-miR-329-5p, hsa-miR-6127, hsa-miR-4421, hsa-miR-4755-3p, hsa-miR-1293, hsa-miR-151a-5p, hsa-miR-526b-5p, hsa-miR-103a-3p, hsa-miR-3925-5p, hsa-miR-3169, hsa-miR-6845-3p, hsa-miR-557, hsa-miR-548as-3p, hsa-miR-3138, hsa-miR-4262, hsa-miR-122-3p, hsa-miR-520d-3p, hsa-miR-4458, hsa-miR-4514, hsa-miR-4757-3p,
hsa-miR-5706, hsa-miR-548e-3p, hsa-miR-5006-3p, hsa-miR-7851-3p, hsa-miR-7854-3p, hsa-miR-3978, hsa-miR-4653-3p, hsa-miR-548ap-3p, hsa-miR-449b-5p, hsa-miR-6732-3p, hsa-miR-6508-3p, hsa-miR-411-5p, hsa-miR-640, hsa-miR-3613-5p, hsa-miR-6514-3p, hsa-miR-132-3p, hsa-miR-708-3p, hsa-miR-1-3p, hsa-miR-654-3p, hsa-miR-4286, hsa-miR-1-5p, hsa-miR-4516, hsa-miR-6515-5p, hsa-let-7f-5p, hsa-miR-6774-5p,
hsa-miR-4695-5p, hsa-miR-183-5p, hsa-miR-7843-5p, hsa-miR-769-5p, hsa-miR-3200-5p, hsa-miR-4644, hsa-miR-150-5p, hsa-miR-6811-3p, hsa-miR-3650, hsa-miR-8065, hsa-miR-451a, hsa-miR-6833-5p, hsa-miR-4272, hsa-miR-944, hsa-miR-6871-5p, hsa-miR-30e-3p, hsa-miR-4793-3p, hsa-miR-190a-5p, hsa-miR-548ae-3p, hsa-miR-450a-1-3p, hsa-miR-525-5p, hsa-miR-4667-5p, hsa-miR-4476, hsa-miR-6772-3p, hsa-miR-3064-3p,
hsa-miR-548h-5p, hsa-miR-4645-5p, hsa-miR-889-5p, hsa-miR-6834-5p, hsa-miR-520h, hsa-miR-580-5p, hsa-miR-585-3p, hsa-miR-424-5p, hsa-miR-3155b, hsa-miR-193a-3p, hsa-miR-1910-3p, hsa-miR-7850-5p, hsa-miR-495-5p, hsa-miR-215-3p, hsa-miR-6877-3p, hsa-miR-3155a, hsa-miR-148b-3p, hsa-miR-3065-3p, hsa-miR-4492, hsa-miR-497-5p, hsa-miR-1229-5p, hsa-miR-7156-3p, hsa-miR-5006-5p, hsa-miR-4524b-5p, hsa-miR-3134,
hsa-miR-196b-3p, hsa-miR-4433a-3p, hsa-miR-6133, hsa-miR-328-5p, hsa-miR-3127-3p, hsa-miR-5011-3p, hsa-miR-449c-5p, hsa-miR-3677-5p, hsa-miR-6799-5p, hsa-miR-575, hsa-miR-4744, hsa-miR-4699-5p, hsa-miR-4294, hsa-miR-619-5p, hsa-miR-873-3p, hsa-miR-6890-5p, hsa-miR-1197, hsa-miR-4277, hsa-miR-6888-3p, hsa-miR-7111-5p, hsa-miR-377-3p, hsa-miR-3918, hsa-miR-5009-5p, hsa-miR-3179, hsa-miR-6842-3p,
hsa-miR-145-5p, hsa-miR-138-2-3p, hsa-miR-6792-5p, hsa-miR-548f-5p, hsa-miR-2052, hsa-miR-302c-5p, hsa-miR-6796-3p, hsa-miR-3975, hsa-miR-509-3-5p, hsa-miR-3675-3p, hsa-miR-759, hsa-miR-6855-5p, hsa-miR-4494, hsa-miR-6783-3p, hsa-miR-3689d, hsa-miR-3664-5p, hsa-miR-3686, hsa-miR-7855-5p, hsa-miR-4789-3p, hsa-miR-1227-3p, hsa-miR-4480, hsa-miR-6507-5p, hsa-miR-876-5p, hsa-miR-550a-3-5p, hsa-miR-3188,
hsa-miR-502-5p, hsa-miR-4801, hsa-miR-4745-3p, hsa-miR-509-3p, hsa-miR-6775-3p, hsa-miR-4482-3p, hsa-miR-3161, hsa-miR-1182, hsa-miR-190b-5p, hsa-miR-195-3p, hsa-miR-6080, hsa-miR-4715-3p, hsa-miR-450b-5p, hsa-miR-6852-3p, hsa-miR-10a-5p, hsa-miR-658, hsa-miR-33a-3p
